Organism: Mus musculus
Source: Alliance of Genome Resources disease annotations
Evidence codes: IEA electronic annotation

Associated genes (1):
- Cpap (centrosome assembly and centriole elongation protein): implicated via orthology, IEA based on CPAP (Hsa)

Disease: Seckel syndrome 4
A Seckel syndrome that has material basis in homozygous mutation in the CENPJ gene on chromosome 13q12.
Identifier: DOID:0070010
Synonyms: SCKL4
Parent terms: is a Seckel syndrome; is a intellectual disability; is a microcephaly; is a Fetal Growth Retardation; is a Dwarfism
